# maturity-onset diabetes of the young type 4

Organism: Mus musculus
Source: Rat Genome Database disease ontology annotations
Evidence codes: IAGP association of genotype and phenotype; ISO sequence orthology

A maturity-onset diabetes of the young that has material basis in mutation in the PDX1 gene on chromosome 13q12.2.

Genes annotated directly (1):
- Pdx1 (pancreatic and duodenal homeobox 1): IAGP from MouseDO; ISO from OMIM; ISO from ClinVar PMID:10545530; 1 more

Identifier: DOID:0111103
Synonyms: maturity-onset diabetes of the young 4; maturity-onset diabetes of the young, type IV; MODY4; MODY, type 4
Parent terms: is a maturity-onset diabetes of the young
